Structure: adult fruitless aSP-g (female) neuron
Species: Drosophila melanogaster
Database: Alliance of Genome Resources curated wild-type expression
Description: Adult fruitless aSP-g neuron of the female. It has sex-specific arborization in a female-enlarged region of the superior protocerebrum (Cachero et al., 2010; Kohl et al., 2013). It receives input in the lateral horn and integrates sensory information of multiple modalities, including taste and smell (Taisz et al., 2023). It also has arborization outside of the lateral horn and an axon that crosses the midline (Taisz et al., 2023). There are approximately 11 of these cells per hemisphere and they can be divided into three morphological subtypes (Taisz et al., 2023).
Identifier: FBbt:00110461
Synonyms: adult female fruitless aSP6 neuron; female aSP-g neuron; female aSP3b2 neuron
Parent terms: is a gustatory system neuron; is a olfactory system neuron; is a adult lateral horn neuron; is a adult fruitless aSP-g neuron; part of female organism

Genes expressed here (3):
- fru (fruitless): (adult stage, in situ reporter) PMID:20832311
- Tk (Tachykinin): (adult stage, immunohistochemistry) PMID:24439378; (adult stage, in situ reporter) PMID:24439378
- tsh (teashirt): (adult stage, in situ reporter) PMID:20832315
